GO term: miRNA catabolic process
Species: Gallus gallus
Database: Gene Ontology annotations
Description: The chemical reactions and pathways resulting in the breakdown of miRNA, microRNA, a class of single-stranded RNA molecules of about 21-23 nucleotides in length, which regulates gene expression.
Identifier: GO:0010587
Synonyms: microRNA catabolic process
Parent terms: is a RNA catabolic process; is a miRNA metabolic process
Child terms with annotated genes: target-directed miRNA degradation (2)
Aspect: biological process
Evidence codes: IBA biological aspect of ancestor; IEA electronic annotation; ISS sequence or structural similarity

Genes annotated directly (2):
- DIS3L2 (DIS3 like 3'-5' exoribonuclease 2): involved in, IBA; IEA
- LIN28B (lin-28 homolog B): involved in, ISS

Genes annotated directly: involved in, IEA (4):
LIN28A, PARN, ZC3H12A, ZCCHC11

Further genes annotated to more specific terms (2):
- ELOB (elongin B)
- PAPD4 (poly(A) RNA polymerase D4, non-canonical)
